# late nucleophagy (GO:0044805)

Organism: Mus musculus
Source: miEAA, GO Annotations indirect mature

microRNAs (16):
- mmu-miR-377-3p
- mmu-miR-149-5p
- mmu-miR-665-3p
- mmu-miR-297a-5p
- mmu-miR-3058-5p
- mmu-miR-15a-5p
- mmu-miR-324-3p
- mmu-miR-34a-5p
- mmu-miR-329-3p
- mmu-miR-362-3p
- mmu-miR-181b-5p
- mmu-miR-17-5p
- mmu-miR-3064-3p
- mmu-miR-26a-5p
- mmu-miR-693-5p
- mmu-miR-5113
